Organism: Homo sapiens
Source: GenCC gene-disease validity submissions

Genes (1):
- USP53 (ubiquitin specific peptidase 53): strong (autosomal recessive, Labcorp Genetics (formerly Invitae)) PMID:26609154 PMID:30250217; strong (autosomal recessive, PanelApp Australia) PMID:30250217 PMID:32124521

Disease: cholestasis, progressive familial intrahepatic, 7, with or without hearing loss
Identifier: MONDO:0030503
